extracellular vesicle biogenesis
Sus scrofa, Gene Ontology annotations

The assembly and secretion a set of components to form an extracellular vesicule, a membrane-bounded vesicle that is released into the extracellular region. Extracellular vesicles include exosomes, microvesicles and apoptotic bodies, based on the mechanism by which they are released from cells and differentiated based on their size and content.

Identifier: GO:0140112
Synonyms: extracellular vesicle assembly
Parent terms: is a cellular component biogenesis
Child terms with annotated genes: extracellular exosome biogenesis (5)
Aspect: biological process
Evidence codes: IEA electronic annotation

Genes annotated directly (1):
- ARRDC1 (arrestin domain containing 1): involved in, IEA

Further genes annotated to more specific terms (5):
ATP13A2, CD34, COPS5, RAB11A, RAB27A
